# metameric furrow

Organism: Drosophila melanogaster
Source: Alliance of Genome Resources curated wild-type expression

Furrow that forms between segments during embryonic stage 11 and persists to the larval stage (Campos-Ortega and Hartenstein, 1985).

Genes expressed here (10):
- so (sine oculis): (embryonic stage 14, in situ reporter) PMID:7910468
- Dys (Dystrophin): (embryonic stage, RNA in situ) PMID:15161095
- Tig (Tiggrin): (embryonic stage, immunohistochemistry) PMID:7924982
- RhoGEF2 (Rho guanine nucleotide exchange factor 2): (embryonic stage 12, immunohistochemistry) PMID:18287521
- Src42A (Src oncogene at 42A): (embryonic stage, immunohistochemistry) PMID:18305002
- bab1 (bric a brac 1): (embryonic stage, in situ reporter) PMID:2558050
- Fas3 (Fasciclin 3): (dorsal closure stage, in situ reporter) PMID:2558050; (embryonic stage 13, in situ reporter) PMID:2558050; 5 more
- Tom (Twin of m4): (embryonic stage 13, RNA in situ) PMID:11044604
- ena (enabled): (dorsal closure stage, immunohistochemistry) PMID:17507404
- Spp (Signal peptide peptidase): (embryonic stage 15, RNA in situ) PMID:15716490; (embryonic stage 13, RNA in situ) PMID:15716490; 1 more

Identifier: FBbt:00000101
Synonyms: segmental groove
Parent terms: is a epithelial furrow
